Organism: Sus scrofa
Source: Gene Ontology annotations
Aspect: cellular component
Evidence codes: IEA electronic annotation

Genes annotated directly (1):
- ZFC3H1 (zinc finger C3H1-type containing): part of, IEA

GO term: MTREC complex
Protein complex formed by an RNA binding protein Red1, an RNA helicase Mtl1, Red5, Rmn1, Iss10/Pir1, and Ars2/Pir2. This complex is required for the recruitment of the nuclear exosome to Mmi1 nuclear focus. It is likely related to the human CBCN complex. This complex is also known as RNA silencing (NURS) complex.
Identifier: GO:1990477
Synonyms: Mtl1-Red1 core complex; NURS complex; PAXT complex
Parent terms: is a nuclear protein-containing complex
